Organism: Candida albicans SC5314
Source: Gene Ontology annotations
Aspect: biological process
Evidence codes: IBA biological aspect of ancestor; IDA direct assay; IEA electronic annotation

Genes annotated directly (2):
- CAALFM_C202700CA (aminodeoxychorismate lyase): involved in, IBA
- ARA1 (D-arabinose 1-dehydrogenase (NAD(P)(+))): acts upstream of or within, IDA PMID:8841374

Genes annotated directly: acts upstream of or within, IEA (8):
- CAALFM_C300640WA (uncharacterized protein)
- CAALFM_C303680WA (sphinganine-1-phosphate aldolase)
- GAD1 (glutamate decarboxylase)
- LEU4 (2-isopropylmalate synthase)
- LEU42 (Leu42p)
- MDH1 (malate dehydrogenase)
- MDH1-1 (malate dehydrogenase)
- MDH1-3 (malate dehydrogenase)

Further genes annotated to more specific terms (270):
AAT1, AAT21, AAT22, ABZ1, ACB1, ACC1, ACH1, ACP1, ACP12, ACS2, ADE1, ADE12, ADE13, ADH1, ADH4, ADR1, ALD6, ALK8, ARG1, ARG2, ARG3, ARG4, ARG5,6, ARG8, ARG83,
ARO1, ARO2, ARO3, ARO4, ARO7, ARO8, ARO80, ARO9, ASN1, BAT21, BAT22, BIO2, BIO3, BIO4, BNA31, BNA4, CAALFM_C100510WA, CAALFM_C100630WA, CAALFM_C102270CA, CAALFM_C102970WA, CAALFM_C103440CA, CAALFM_C105990CA, CAALFM_C107840WA, CAALFM_C108490WA, CAALFM_C111100WA,
CAALFM_C111610CA, CAALFM_C200390CA, CAALFM_C201160WA, CAALFM_C201860CA, CAALFM_C204340CA, CAALFM_C205960CA, CAALFM_C205980CA, CAALFM_C205990CA, CAALFM_C206350CA, CAALFM_C207410WA, CAALFM_C210460CA, CAALFM_C301940CA, CAALFM_C301950CA, CAALFM_C302120WA, CAALFM_C303470WA, CAALFM_C305280CA, CAALFM_C306280WA, CAALFM_C405640CA, CAALFM_C500800CA, CAALFM_C502190CA, CAALFM_C502820CA, CAALFM_C503770CA, CAALFM_C505140WA, CAALFM_C600210WA, CAALFM_C602960WA,
CAALFM_C603620CA, CAALFM_C604560WA, CAALFM_C703040WA, CAALFM_C703050WA, CAALFM_C703650WA, CAALFM_C704210CA, CAALFM_CR00710CA, CAALFM_CR04880WA, CAALFM_CR05140WA, CAALFM_CR05440WA, CAALFM_CR06070WA, CAALFM_CR08670CA, CAALFM_CR08920WA, CAALFM_CR09010CA, CAALFM_CR09510CA, CAALFM_CR10170CA, CAR1, CAR2, CAT2, CBF1, CCC1, CCC2, CDC19, CDG1, CEM1,
CHA1, CPA1, CPA2, CTF1, CTR9, CYB2, CYS3, CYS4, DAO1, DAO2, DEF1, DFR1, DLD1, DLD2, DQD1, ECI1, ECM17, ECM42, EHD3, EHT1, ENO1, ETR1, FAA2, FAA2-1, FAA2-3,
FAA21, FAA4, FAD2, FAD3, FAS1, FAS2, FAT1, FBA1, FDH1, FDH3, FEN1, FEN12, FET3, FET99, FOX2, FOX3, FTH1, FTH2, FUM11, FUM12, GCV1, GCV2, GCV3, GDH2, GDH3,
GLK1, GLK4, GLN1, GLT1, GLY1, GND1, GPM1, GPM2, GRP2, HEM4, HGT4, HIS1, HIS3, HIS4, HOM2, HOM3, HOM6, HPD1, HXK1, HXK2, ICL1, IDH1, IDH2, IDP1, IDP2,
IFE1, IFE2, IFG3, ILV1, ILV2, ILV3, ILV5, ILV6, LAB5, LAP3, LAT1, LEU2, LPD1, LYS1, LYS12, LYS2, LYS21, LYS22, LYS4, LYS5, LYS9, MAE1, MCT1, MET1, MET13,
MET15, MET2, MET4, MEU1, MIS11, MLS1, MRF1, NAG1, NIT3, OLE1, OLE2, PAN6, PCK1, PDA1, PDB1, PDX1, PEX11, PEX13, PEX5, PEX6, PEX7, PFK1, PFK2, PGI1, PGK1,
PHA2, POT1, POT1-2, POX1, POX1-3, PPT2, PRO1, PRO3, PRS1, PUT1, PUT2, PXA1, PXA2, PXP2, PYC2, SAH1, SCS7, SER1, SER2, SHM1, SHM2, SMP2, SNZ1, SPS20, SPT23,
STR2, TDH3, TES1, TES15, THR1, THR4, TPI1, TRP1, TRP2, TRP3, TRP4, TRP5, TSC13, TYR1, UGA1, UGA11, UGA2, URA2, VHR1, VHT1

GO term: carboxylic acid metabolic process
The chemical reactions and pathways involving carboxylic acids, any organic acid containing one or more carboxyl (COOH) groups or anions (COO-).
Identifier: GO:0019752
Synonyms: carboxylic acid metabolism
Parent terms: is a oxoacid metabolic process
Child terms with annotated genes: sulfur amino acid metabolic process (29); N-acetylneuraminate metabolic process (1); arginine metabolic process (12); icosanoid metabolic process (7); aromatic amino acid metabolic process (30); branched-chain amino acid metabolic process (13); monocarboxylic acid metabolic process (124); dicarboxylic acid metabolic process (28); carboxylic acid biosynthetic process (119); carboxylic acid catabolic process (82); uroporphyrinogen III metabolic process (1); tricarboxylic acid metabolic process (8); proteinogenic amino acid metabolic process (113); non-proteinogenic amino acid metabolic process (25)
